FOXN2
Homo sapiens, miEAA, miRTarBase mature

microRNAs (101):
hsa-miR-100-5p, hsa-miR-1277-5p, hsa-miR-128-3p, hsa-miR-146a-3p, hsa-miR-183-5p, hsa-miR-186-5p, hsa-miR-188-5p, hsa-miR-190a-5p, hsa-miR-190b-5p, hsa-miR-21-5p, hsa-miR-2113, hsa-miR-216a-3p, hsa-miR-218-5p, hsa-miR-25-3p, hsa-miR-27a-3p, hsa-miR-27b-3p, hsa-miR-29a-5p, hsa-miR-301a-5p, hsa-miR-301b-5p, hsa-miR-3074-3p, hsa-miR-30a-5p, hsa-miR-30b-5p, hsa-miR-30c-5p, hsa-miR-30d-5p, hsa-miR-30e-5p,
hsa-miR-3133, hsa-miR-3148, hsa-miR-3191-5p, hsa-miR-32-5p, hsa-miR-3201, hsa-miR-3613-3p, hsa-miR-363-3p, hsa-miR-367-3p, hsa-miR-3681-3p, hsa-miR-379-3p, hsa-miR-380-3p, hsa-miR-3921, hsa-miR-3978, hsa-miR-411-3p, hsa-miR-4328, hsa-miR-4427, hsa-miR-4495, hsa-miR-4653-5p, hsa-miR-4662a-3p, hsa-miR-4680-3p, hsa-miR-4724-5p, hsa-miR-4768-5p, hsa-miR-4781-3p, hsa-miR-4791, hsa-miR-496,
hsa-miR-497-3p, hsa-miR-5187-3p, hsa-miR-548a-5p, hsa-miR-548ab, hsa-miR-548ad-5p, hsa-miR-548ae-3p, hsa-miR-548ae-5p, hsa-miR-548ah-3p, hsa-miR-548aj-3p, hsa-miR-548ak, hsa-miR-548am-3p, hsa-miR-548am-5p, hsa-miR-548ap-5p, hsa-miR-548aq-3p, hsa-miR-548aq-5p, hsa-miR-548ar-5p, hsa-miR-548as-5p, hsa-miR-548au-5p, hsa-miR-548av-5p, hsa-miR-548ay-5p, hsa-miR-548b-5p, hsa-miR-548bb-5p, hsa-miR-548c-5p, hsa-miR-548d-5p, hsa-miR-548h-5p,
hsa-miR-548i, hsa-miR-548j-3p, hsa-miR-548j-5p, hsa-miR-548k, hsa-miR-548l, hsa-miR-548n, hsa-miR-548o-5p, hsa-miR-548w, hsa-miR-548x-3p, hsa-miR-548y, hsa-miR-5579-3p, hsa-miR-5582-3p, hsa-miR-559, hsa-miR-5688, hsa-miR-5692a, hsa-miR-570-3p, hsa-miR-590-5p, hsa-miR-6083, hsa-miR-6124, hsa-miR-651-5p, hsa-miR-6809-3p, hsa-miR-6833-3p, hsa-miR-7109-3p, hsa-miR-8054, hsa-miR-92a-3p,
hsa-miR-92b-3p
